GO term: cyclic pyranopterin monophosphate synthase activity
Species: Macaca mulatta
Database: Gene Ontology annotations
Description: Catalysis of the reaction: (8S)-3',8-cyclo-7,8-dihydroguanosine 5'-triphosphate = cyclic pyranopterin phosphate + diphosphate.
Identifier: GO:0061799
Parent terms: is a phosphorus-oxygen lyase activity
Aspect: molecular function
Evidence codes: IBA biological aspect of ancestor; IEA electronic annotation

Genes annotated directly (1):
- MOCS1 (molybdenum cofactor synthesis 1): enables, IEA; IBA
